# neurodevelopmental disorder with short stature, prominent forehead, and feeding difficulties

Organism: Xenopus tropicalis
Source: Alliance of Genome Resources disease annotations
Evidence codes: IEA electronic annotation

An diphthamide deficiency syndrome characterized by distinct craniofacial features, multisystem dysfunction, profound neurodevelopmental delays, and neonatal death that has material basis in homozygous or compound heterozygous mutation in the DPH5 gene on chromosome 1p21.2.

Associated genes (1):
- dph5 (diphthamide biosynthesis 5): implicated via orthology, IEA based on DPH5 (Hsa)

Identifier: DOID:0070479
Synonyms: DPH5-RELATED DIPHTHAMIDE-DEFICIENCY SYNDROME; NEDSFF
Parent terms: is a diphthamide deficiency syndrome; is a Neurodevelopmental Disorders
